pathological neovascularization
Rattus norvegicus, Rat Genome Database, Mammalian Phenotype annotations

the proliferation of blood vessels in abnormal tissues or in abnormal positions

Identifier: MP:0003711
Synonyms: pathologic angiogenesis; pathologic neovascularization; pathological angiogenesis
Parent terms: is a abnormal blood vessel physiology

Genes whose perturbation gives this phenotype (2):
- Epha2 (Eph receptor A2): PMID:16359662
- Kdr (kinase insert domain receptor): PMID:14988842
